# regulation of dopaminergic neuron differentiation

Organism: Homo sapiens
Source: Gene Ontology annotations
Aspect: biological process
Evidence codes: ISS sequence or structural similarity; TAS traceable author statement

Any process that modulates the frequency, rate or extent of dopaminergic neuron differentiation.

Genes annotated directly (2):
- DKK1 (dickkopf Wnt signaling pathway inhibitor 1): involved in, TAS PMID:24431302
- TIAM1 (TIAM Rac1 associated GEF 1): involved in, ISS (occurs in midbrain dopaminergic neuron)

Further genes annotated to more specific terms (6):
SFRP1, GSK3B, FGF20, WNT3A, SFRP2, SHH

Identifier: GO:1904338
Parent terms: is a regulation of neuron differentiation
Regulates: regulates dopaminergic neuron differentiation
Child terms with annotated genes: negative regulation of dopaminergic neuron differentiation (3); positive regulation of dopaminergic neuron differentiation (2); regulation of midbrain dopaminergic neuron differentiation (3)
